microRNA set: intracellular protein transport
Species: Mus musculus
Database: miEAA, miRPathDB GO Biological process mature

microRNAs (3):
mmu-miR-135a-5p, mmu-miR-615-5p, mmu-miR-135b-5p
